Phenotype: cardiac muscle
Species: Danio rerio
Database: ZFIN single-gene phenotypes, by affected structure or process
Description: Muscle composed of cardiac muscle cells that is part of the heart.
Identifier: ZFA:0005280
Parent terms: is a muscle
Child terms with annotated genes: myocardium (171); cardiac muscle cell (111)
Aspect: zebrafish anatomy

Genes whose perturbation gives this phenotype (17):
- itgb1b (integrin subunit beta 1b): (Z disc spatial pattern) pku316Tg + MO1-itgb1b (TL) ZDB-PUB-150828-8
- csrp3 (cysteine and glycine rich protein 3): (Z disc increased width) WT + MO2-csrp3 ZDB-PUB-091023-12; (Z disc disorganized) WT + MO2-csrp3 ZDB-PUB-091023-12
- tln1 (talin 1): (Z disc spatial pattern) tln1<f102k/f102k>; pku316Tg ZDB-PUB-150828-8; (Z disc spatial pattern) tln1<hi3093Tg/hi3093Tg>; pku316Tg ZDB-PUB-150828-8
- rnf2 (ring finger protein 2): (Z disc increased width) rnf2<ihb806/ihb806> (AB) ZDB-PUB-211116-10; (I band increased width) rnf2<ihb806/ihb806> (AB) ZDB-PUB-211116-10
- ttn.2 (titin, tandem duplicate 2): (sarcomere disorganized) ttn.2<sfc11/sfc11> (EKW) ZDB-PUB-151019-11; (sarcomere disorganized) ttn.2<sfc13/sfc13> (EKW) ZDB-PUB-151019-11; (sarcomere disorganized) ttn.2<sfc9/sfc9> (EKW) ZDB-PUB-151019-11; 3 more
- gtpbp3 (GTP binding protein 3, mitochondrial): (disorganized) gtpbp3<zf2239/zf2239> (AB) ZDB-PUB-190328-4; (hypertrophic) gtpbp3<zf2239/zf2239> (AB) ZDB-PUB-190328-4
- rcan3 (regulator of calcineurin 3): (sarcomere disorganized) WT + MO1-rcan3 ZDB-PUB-240107-4; (Z disc morphology) rcan3<scu103/scu103> ZDB-PUB-240107-4; (Z disc morphology) WT + MO1-rcan3 ZDB-PUB-240107-4; 1 more
- actn2b (actinin, alpha 2b): (myofibril disorganized) AB + MO2-actn2b ZDB-PUB-120125-17
- ppargc1a (peroxisome proliferator-activated receptor gamma, coactivator 1 alpha): (mitochondrion increased amount) ppargc1a<zf3724/zf3724> ZDB-PUB-220608-6; (mitochondrion increased amount) ppargc1a<zf3723/zf3723> ZDB-PUB-220608-6; (mitochondrion increased amount) ppargc1a<zf3722/zf3722> ZDB-PUB-220608-6
- bag2 (BAG cochaperone 2): (structure) WT + MO1-bag2 ZDB-PUB-201103-18
- ppp2r3a (protein phosphatase 2, regulatory subunit B'', alpha): (I band absent) ppp2r3a<ihb369/ihb369> ZDB-PUB-181128-5; (I band absent) ppp2r3a<ihb370/ihb370> ZDB-PUB-181128-5
- desma (desmin a): (Z disc increased width) WT + MO1-desma ZDB-PUB-091023-12; (Z disc disorganized) WT + MO1-desma ZDB-PUB-091023-12
- nsd2 (nuclear receptor binding SET domain protein 2): (decreased amount) nsd2<zf2077/zf2077> ZDB-PUB-170628-1; (decreased amount) nsd2<zf2078/zf2078> ZDB-PUB-170628-1
- lamp2 (lysosome associated membrane protein 2): (macroautophagy process quality) lamp2<xu082/xu082> (WIK) ZDB-PUB-190624-9
- pdgfra (platelet-derived growth factor receptor, alpha polypeptide): (morphology) pdgfra<smh1300Gt/smh1300Gt> (TU) ZDB-PUB-170209-18
- bag3 (BAG cochaperone 3): (structure) WT + MO2-bag3 ZDB-PUB-201103-18
- smyd1b (SET and MYND domain containing 1b): (sarcomere organization decreased process quality) smyd1b<sa15678/sa15678> ZDB-PUB-210508-1

Further genes annotated to more specific terms (158):
abcc6a abcc9 actc1a add3a adgrg6 ajuba alpk2 apc asb2b birc5a cacna1c cald1b cbfb ccm2 cdc73 cdh5 cdk9 cemip2 cfdp1 cmlc1 cnbpa cox7a2l crb2a ctr9 dlst
dnajb6b dnm2a dpf3 dre-mir-143-1 dusp6 dvl2 ect2 efnb2a eng epg5 erbb2 ezh2 fbn3 fbxo32 fermt2 flncb foxc1a fzd7a gata5 gja3 gjd6 gnptab hand2 hdac1 heg1
hey2 hmgcrb hspb12 hspd1 ift88 ilk itga3b itga5 kctd10 kgp krit1 lbx2 ldb3a llgl1 lmna lmo2 maml3 mat2aa mbnl2 mcu mef2aa mef2ca meis2b mir126a mmd
mstnb mto1 mtor mybpc3 myh6 myh7l myl7 myo5b ndrg4 nkx2-5 nkx2.7 notch1b npas4l npnta nr3c1 nrg1 nrg2a obscnb ogg1 opa1 orai1b paf1 pals1a pard6gb pbx4
polg popdc1 popdc2 prdm16 prickle1a prrx1b ptprz1b rangrf rbm24a rbx1 rdh10a reep5 rnf207b robo1 robo4 rragca rtf1 runx1 ruvbl2 sap130a scfd1 sgcd slc25a20 slc4a1a slc8a1a
smarca4a smyd4 snai1b snx13 spaw stx4 sug taf5 tamm41 tbx1 tbx20 tbx5a tbxas1 tfpi2 tie1 tmem161b tnnc1a tnni1b tnnt2a tomm70 tpm4a tre trpc6a unc45b vangl2
vclb vcp vegfaa wars2 washc5 wtip wwtr1 zfpm1
